Organism: Homo sapiens
Source: GenCC gene-disease validity submissions

Genes (1):
- RAPGEF2 (Rap guanine nucleotide exchange factor 2): limited (autosomal dominant, Labcorp Genetics (formerly Invitae)) PMID:29507423 PMID:30351492

Disease: epilepsy, familial adult myoclonic, 7
Identifier: MONDO:0054847
